Compound: PD229035
Species: Homo sapiens
Database: Probes & Drugs

Targets (10):
- AGTR1 (angiotensin II receptor type 1): biochemical pActivity 5.69
- ALDH1A1 (aldehyde dehydrogenase 1 family member A1): biochemical pActivity 4.8
- FBXO3 (F-box protein 3): biochemical pActivity 4.5
- FTL (ferritin light chain): biochemical pActivity 5.15
- HPGD (15-hydroxyprostaglandin dehydrogenase): biochemical pActivity 5.55
- HTT (huntingtin): biochemical pActivity 5.2
- LMNA (lamin A/C): biochemical pActivity 4.95
- MAPT (microtubule associated protein tau): biochemical pActivity 5.38
- NPSR1 (neuropeptide S receptor 1): biochemical pActivity 4.9
- SKA: biochemical pActivity 5.48
